Organism: Homo sapiens
Source: Harmonizome dataset InterPro Predicted Protein Domain Annotations
Set type: protein domain
Association: protein-protein domain associations by sequence similarity to domain signatures
Measurement: association by computational motif search

Genes (9):
ZSWIM1, ZSWIM6, ZSWIM3, ZSWIM8, MAP3K1, ZSWIM4, ZSWIM7, ZSWIM2, ZSWIM5

Gene set: Zinc finger, SWIM-type
Link: https://www.ebi.ac.uk/interpro/entry/IPR007527
